no anterior pharynx
Caenorhabditis elegans, WormBase phenotype annotations

Animals lack the anterior portion of the pharynx.

Identifier: WBPhenotype:0000080
Parent terms: is a anterior pharynx variant; is a no pharynx

Genes whose perturbation gives this phenotype (5):
- aph-1 (Gamma-secretase subunit aph-1): (allele) WBPaper00005082; (allele) WBPaper00005374; (allele) WBPaper00040544; 1 more
- aph-2 (Nicastrin): (RNAi) WBPaper00004318; (RNAi) WBPaper00005374
- glp-1 (glp-1/Notch intracellular domain): (allele) WBPaper00001007; (allele) WBPaper00001008
- pen-2 (Gamma-secretase subunit pen-2): (allele) WBPaper00005374; (RNAi) WBPaper00005374
- sel-8 (Protein lag-3): (RNAi) WBPaper00004207
